Phenotype: anterior mesenteric artery
Species: Danio rerio
Database: ZFIN single-gene phenotypes, by affected structure or process
Description: An artery deep in the trunk that connects the dorsal aorta to the supraintestinal artery.
Identifier: ZFA:0005080
Synonyms: AMA; rostral mesenteric artery
Parent terms: is a artery
Aspect: zebrafish anatomy

Genes whose perturbation gives this phenotype (1):
- mib1 (MIB E3 ubiquitin protein ligase 1): (absent) mib1<ta52b/ta52b> ZDB-PUB-150725-7; (absent) mib1<ta52b/ta52b>; ue301Tg ZDB-PUB-150725-7
